Gene list: RPIA
Species: Homo sapiens
Database: Harmonizome dataset Pathway Commons Protein-Protein Interactions
Description: ribose 5-phosphate isomerase A. The protein encoded by this gene is an enzyme, which catalyzes the reversible conversion between ribose-5-phosphate and ribulose-5-phosphate in the pentose-phosphate pathway. This gene is highly conserved in most organisms. The enzyme plays an essential role in the carbohydrate metabolism. Mutations in this gene cause ribose 5-phosphate isomerase deficiency. A pseudogene is found on chromosome 18. [provided by RefSeq, Mar 2010] (NCBI Entrez Gene Database, 22934)
Link: http://www.ncbi.nlm.nih.gov/gene/22934
Set type: interacting protein
Association: protein-protein associations from low-throughput or high-throughput protein-protein interaction data
Measurement: association by data aggregation

Genes (11):
ELAVL1, FOXP2, FXR2, GORASP2, LNX1, NIF3L1, NTAQ1, PTPN11, STK16, UBC, VTA1
